PD082632
Homo sapiens, Probes & Drugs

Targets (5):
- CAMK2B (calcium/calmodulin dependent protein kinase II beta): biochemical pActivity 5.4
- CYP2C9 (cytochrome P450 family 2 subfamily C member 9): biochemical pActivity 6.3
- HIPK4 (homeodomain interacting protein kinase 4): biochemical pActivity 5.1
- MAPKAPK2 (MAPK activated protein kinase 2): biochemical pActivity 5.1
- SLC16A1 (solute carrier family 16 member 1): biochemical pActivity 9.55; cellular pActivity 9.54
